Organism: Homo sapiens
Source: Enrichr library huMAP
Set type: proteins that physically interact with the named protein or belong to its complex
Resource: http://proteincomplexes.org/

Genes (17):
DDX21, DDX27, DHX30, DKC1, EBNA1BP2, GNL3, IMP3, LARP7, MYBBP1A, PES1, RBM28, REXO4, RPF2, RPL26L1, RPS5, RRS1, ZNF771

Gene set: RRP9
